Stargardt disease 5
Xenopus tropicalis, Alliance of Genome Resources disease annotations

A stargardt disease that is characterized by onset of macular dystrophy in the fifth decade of life, with mildly reduced visual acuity and normal amplitudes on electroretinography and has material basis in homozygous mutation in the RDH8 gene on chromosome 19p13.

Identifier: DOID:0061240
Synonyms: STGD5
Parent terms: is a autosomal recessive disease; is a Stargardt disease
Evidence codes: IEA electronic annotation

Associated genes (1):
- rdh8 (retinol dehydrogenase 8): implicated via orthology, IEA based on RDH8 (Hsa)
